Relations of Homo sapiens ZDHHC14 in curated interaction databases, through Pathway Commons

ZDHHC14 interacts with ELAVL1 (BioGRID) [PMID 19322201]; HNRNPL (BioGRID) [PMID 28611215]; TRIM25 (BioGRID) [PMID 29117863].